Organism: Rattus norvegicus
Source: miEAA, miRWalk GO mature

microRNAs (8):
rno-miR-130a-3p, rno-miR-290, rno-miR-30a-5p, rno-miR-30b-5p, rno-miR-30c-5p, rno-miR-30e-5p, rno-miR-382-5p, rno-miR-494-3p

microRNA set: GO0019838 growth factor binding
